microRNA set: intracellular organelle
Species: Mus musculus
Database: miEAA, miRPathDB GO Cellular component mature

microRNAs (9):
- mmu-miR-369-5p
- mmu-miR-100-3p
- mmu-miR-126a-5p
- mmu-miR-1191b-3p
- mmu-miR-7085-3p
- mmu-miR-378b
- mmu-miR-1960
- mmu-miR-7650-3p
- mmu-miR-1932
